HSPBAP1 (Homo sapiens): relations recorded in MSigDB transcription factor motif sets

HSPBAP1 has its expression controlled by ARNT; FOXO4; MAX; MYC; SREBF1.